ISOVELLERAL
Homo sapiens, Harmonizome dataset DGIdb Drug Targets 2026

An aldehyde that has formula C15H20O2. (Chemical Entities of Biological Interest Ontology, CHEBI_6070)

Link: https://dgidb.org/results?searchType=drug&searchTerms=ISOVELLERAL
Set type: drug
Association: protein-drug associations by data aggregation and curation
Measurement: association by data aggregation

Genes (16):
XBP1, S1PR4, GPR55, TRPA1, S1PR1, ATM, NPSR1, HTT, POLB, MAPK1, POLI, ATXN2, ATAD5, IDH1, MAPT, GMNN
